Organism: Homo sapiens
Source: Human Protein Atlas

Genes (27):
ABHD1, ABHD2, ABHD3, ACHE, ACOT1, ACOT11, ACOT12, ACOT2, ACOT4, ACOT6, ACOT7, ACOT8, ACOT9, BAAT, BCHE, CEL, CES1, CES2, CES3, CES4A, CES5A, ESD, MGLL, NOTUM, OVCA2,
PPME1, SIAE

Gene class: Serine esterase
